microRNA set: GO0009607 response to biotic stimulus
Species: Mus musculus
Database: miEAA, miRWalk GO mature

microRNAs (6):
mmu-miR-411-3p mmu-miR-15a-5p mmu-miR-127-5p mmu-miR-324-3p mmu-miR-470-5p mmu-miR-22-3p
